Organism: Homo sapiens
Source: miEAA, NPInter precursor

microRNAs (2):
hsa-mir-421, hsa-mir-222

microRNA set: CDC42SE2
